Pathway: p38 MAPK pathway
Species: Mus musculus
Database: PANTHER Pathway, Enrichment Map gene sets
Identifier: P05918
Note: members projected from human orthologs

Genes (26):
Eef2k, Eif4e, Elk1, Hspb1, Il1r1, Map2k4, Map2k6, Map3k10, Map3k4, Map3k7, Mapk11, Mapk12, Mapk13, Mapk14, Mapkapk2, Mapkapk3, Mef2c, Mef2d, Mknk1, Mknk2, Rps6ka4, Rps6ka5, Srf, Tab1, Tab2,
Traf6
